Organism: Homo sapiens
Source: Enrichr library DisGeNET
Set type: genes associated with a disease
Resource: https://www.disgenet.org

Genes (9):
- BAZ1B (bromodomain adjacent to zinc finger domain 1B)
- CLIP2 (CAP-Gly domain containing linker protein 2)
- ELN (elastin)
- GPR143 (G protein-coupled receptor 143)
- GTF2I (general transcription factor IIi)
- GTF2IRD1 (GTF2I repeat domain containing 1)
- LIMK1 (LIM domain kinase 1)
- RFC2 (replication factor C subunit 2)
- TBL2 (transducin beta like 2)

Gene set: Nystagmus-induced head nodding
